Organism: Homo sapiens
Source: Enrichr library BioPlex 2017
Set type: proteins that physically interact with the named protein or belong to its complex
Resource: http://bioplex.hms.harvard.edu/

Genes (19):
SUSD4, MGAT4C, B4GALT6, SLC39A4, CLEC12A, GALNT7, IL17RC, FUT8, HLA-DRA, HLA-E, CD1E, PTPRK, GAA, PLAUR, LYZL2, TAFAZZIN, DEFA1, SLC9A6, TMEM25

Gene set: MAN2A2
